# oxidoreductase activity, acting on paired donors, with incorporation or reduction of molecular oxygen, reduced flavin or flavoprotein as one donor, and incorporation of one atom of oxygen

Organism: Canis lupus familiaris
Source: Gene Ontology annotations
Aspect: molecular function
Evidence codes: IBA biological aspect of ancestor; IEA electronic annotation; ISS sequence or structural similarity

Catalysis of an oxidation-reduction (redox) reaction in which hydrogen or electrons are transferred from reduced flavin or flavoprotein and one other donor, and one atom of oxygen is incorporated into one donor.

Genes annotated directly (4):
- CYP2E1 (cytochrome P450 family 2 subfamily E member 1): enables, IEA; ISS; IBA
- CYP1A1 (cytochrome P450 family 1 subfamily A member 1): enables, IEA; ISS; IBA
- CYP1A2 (cytochrome P450 family 1 subfamily A member 2): enables, IEA; ISS; IBA
- CYP21A2 (cytochrome P450c21): enables, IBA

Genes annotated directly: enables, IEA; IBA (10):
- CYP2D15 (cytochrome P450 2D)
- CYP2U1 (cytochrome P450 family 2 subfamily U member 1)
- CYP2C41 (cytochrome P450 2C41)
- LOC484492 (cytochrome P450 2G1)
- LOC610105 (cytochrome P450 2K6-like)
- LOC100688697 (cytochrome P450 2C23-like)
- CYP2B6 (cytochrome P450 2B11)
- CYP2J2 (cytochrome P450 family 2 subfamily J member 2)
- CYP2D6
- CYP2S1 (cytochrome P450 family 2 subfamily S member 1)

Genes annotated directly: enables, IBA; IEA (5):
- LOC119865014 (vitamin D 25-hydroxylase)
- LOC476453 (cytochrome P450 2F2-like)
- CYP2F1 (cytochrome P450 family 2 subfamily F member 1)
- CYP2C18 (cytochrome P450 2C21)
- CYP2W1 (cytochrome P450 family 2 subfamily W member 1)

Genes annotated directly: enables, IEA (13):
A0A8I3PP56, A0A8I3S2G2, COQ6, CYP19A1, CYP1B1, CYP2A13, CYP2A7, CYP3A12, CYP4A11, CYP4A37, LOC119868939, LOC119875773, LOC119876349

Further genes annotated to more specific terms (12):
CYP4B1, CYP51A1, CYP46A1, CYP39A1, CYP7A1, CYP7B1, HMOX2, CYP17A1, HMOX1, CYP8B1, SQLE, CYP4V2

Identifier: GO:0016712
Parent terms: is a monooxygenase activity; is a oxidoreductase activity, acting on paired donors, with incorporation or reduction of molecular oxygen
Child terms with annotated genes: heme oxygenase (decyclizing) activity (2); squalene monooxygenase activity (1); steroid 17-alpha-monooxygenase activity (5); steroid 21-monooxygenase activity (1); cholesterol 7-alpha-monooxygenase activity (1); sterol 12-alpha-hydroxylase activity (1); sterol 14-demethylase activity (1); cholesterol 24-hydroxylase activity (1); 24S-hydroxycholesterol 7-alpha-hydroxylase activity (1); 25-hydroxycholesterol 7-alpha-hydroxylase activity (1); aromatase activity (1); estrogen 16-alpha-hydroxylase activity (2); estrogen 2-hydroxylase activity (3); fatty acid omega-hydroxylase activity (4); fatty acid omega-1 hydroxylase activity (4)
